# citrate transport

Organism: Pseudomonas aeruginosa PAO1
Source: Gene Ontology annotations
Aspect: biological process
Evidence codes: IEA electronic annotation; IMP mutant phenotype

The directed movement of citrate, 2-hydroxy-1,2,3-propanetricarboxylate, into, out of or within a cell, or between cells, by means of some agent such as a transporter or pore.

Genes annotated directly (2):
- PA5468 (citrate transporter): involved in, IEA
- fecA (Fe(III) dicitrate transporter FecA): involved in, IMP PMID:19118371

Identifier: GO:0015746
Parent terms: is a tricarboxylic acid transport
